Osteoporosis, Postmenopausal
Homo sapiens, Comparative Toxicogenomics Database

Identifier: MESH:D015663

Marker or mechanism genes (6):
- CAT (catalase): PMID 17227729
- FDPS (farnesyl diphosphate synthase): PMID 31774873
- IL1B (interleukin 1 beta): PMID 9032749
- IL6 (interleukin 6): PMID 9032749
- TGFB1 (transforming growth factor beta 1): PMID 10750555
- TNF (tumor necrosis factor): PMID 9032749

Therapeutic target genes (1):
- PTH (parathyroid hormone): PMID 20567999
